Organism: Rattus norvegicus
Source: Gene Ontology annotations
Aspect: cellular component
Evidence codes: IBA biological aspect of ancestor; IDA direct assay; IEA electronic annotation; IMP mutant phenotype; ISO sequence orthology; ISS sequence or structural similarity; TAS traceable author statement

Genes annotated directly (72):
- Pax6 (paired box 6): located in, IDA PMID:20592023; IEA; ISO
- Calm1 (calmodulin 1): located in, IDA PMID:17482793; IEA
- Sin3a (SIN3 transcription regulator family member A): is active in, IBA | located in, IDA PMID:16776654
- Kat5 (lysine acetyltransferase 5): is active in, ISO | located in, IDA PMID:20813976; IEA
- Pitx3 (paired-like homeodomain 3): located in, IDA PMID:28743636
- Rad50 (RAD50 double strand break repair protein): located in, IDA PMID:10855503
- Sirt7 (sirtuin 7): is active in, IBA | located in, ISS; IEA; ISO
- Calm3 (calmodulin 3): located in, IDA PMID:17482793; IEA
- Ncor2 (nuclear receptor co-repressor 2): is active in, IBA | located in, IDA PMID:17456789; IEA; ISO
- Sp1 (Sp1 transcription factor): located in, IDA (coincident with SO:0000167; part of cardiac muscle cell) PMID:26908121; IEA; ISO
- Hdac3 (histone deacetylase 3): is active in, ISO | located in, IDA PMID:17456789
- Macroh2a2 (macroH2A.2 histone): located in, IDA PMID:23463008; IEA; ISO
- Mecp2 (methyl CpG binding protein 2): located in, IDA PMID:9038338; IEA
- Sox10 (SRY-box transcription factor 10): located in, IDA PMID:27466180
- Calm2 (calmodulin 2): located in, IDA PMID:17482793; IEA
- Pou1f1 (POU class 1 homeobox 1): located in, IMP PMID:16030140
- Hnrnpa2b1 (heterogeneous nuclear ribonucleoprotein A2/B1): located in, IDA PMID:12415010
- Ep300 (EP300 lysine acetyltransferase): is active in, ISO | located in, IDA PMID:20702579
- Tp73 (tumor protein p73): located in, IDA PMID:15805112
- Rcor2 (REST corepressor 2): located in, IDA PMID:11516394
- Macroh2a1 (macroH2A.1 histone): located in, IDA PMID:23463008; IEA; ISO
- Chd3 (chromodomain helicase DNA binding protein 3): is active in, IBA | located in, IEA
- Csnk2a1 (casein kinase 2 alpha 1): located in, IDA PMID:9916157
- Glyr1 (glyoxylate reductase 1 homolog): is active in, IBA; ISO
- Ppp1r10 (protein phosphatase 1, regulatory subunit 10): is active in, IBA; IEA; ISO | located in, IDA PMID:9461602; IEA; ISO
- Csnk2a2 (casein kinase 2 alpha 2): located in, IDA PMID:9916157
- Snw1 (SNW domain containing 1): located in, IDA PMID:17592128
- Mre11 (MRE11 double strand break repair nuclease): located in, IDA PMID:10855503
- Jun (Jun proto-oncogene, AP-1 transcription factor subunit): is active in, ISO | located in, IDA PMID:9300399
- Smarcb1: located in, IDA PMID:29398003
- Sirt6 (sirtuin 6): is active in, IEA; ISO | located in, ISO
- Rara (retinoic acid receptor, alpha): is active in, ISO | located in, IEA; ISO
- Hes1 (hes family bHLH transcription factor 1): located in, IDA PMID:15607978
- Brd3 (bromodomain containing 3): is active in, IBA; ISO
- Atp1b4 (ATPase Na+/K+ transporting family member beta 4): located in, IDA PMID:17592128
- Ar (androgen receptor): is active in, IBA | located in, ISS; ISO
- Parp1 (poly (ADP-ribose) polymerase 1): is active in, ISO | located in, ISS; IEA; ISO
- Dntt (DNA nucleotidylexotransferase): located in, IDA PMID:8825066
- Id2 (inhibitor of DNA binding 2): located in, IDA PMID:16776654
- Mbd2 (methyl-CpG binding domain protein 2): located in, IDA PMID:25135974; IEA; ISO
- Brd2 (bromodomain containing 2): is active in, IBA; IEA; ISO
- Klf4 (KLF transcription factor 4): located in, IDA PMID:15632413; IEA; ISO
- Uhrf1 (ubiquitin-like with PHD and ring finger domains 1): is active in, ISS; ISO | located in, ISS; ISO
- Enc1 (ectodermal-neural cortex 1): located in, IDA PMID:9566959
- Parg (poly (ADP-ribose) glycohydrolase): located in, IDA PMID:12858335
- Csnk2b (casein kinase 2 beta): is active in, ISO | located in, IDA PMID:9916157
- Kdm4c (lysine demethylase 4C): is active in, IBA | located in, IDA PMID:24747049; ISO
- H1f4 (H1.4 linker histone, cluster member): located in, TAS PMID:12211017
- Nr3c1 (nuclear receptor subfamily 3, group C, member 1): is active in, IBA | located in, IDA PMID:28674421
- Nr4a2 (nuclear receptor subfamily 4, group A, member 2): located in, IDA PMID:28743636; IDA PMID:32451509
- Tp53 (tumor protein p53): is active in, IBA | located in, IDA PMID:15632413; ISO
- Armc5 (armadillo repeat containing 5): is active in, ISS; IEA; ISO
- Parpbp (PARP1 binding protein): is active in, IBA | located in, ISS; ISO
- Mbd1 (methyl-CpG binding domain protein 1): located in, IDA PMID:18689796; ISO
- Rest (RE1-silencing transcription factor): located in, IDA PMID:11516394
- Kat2a (lysine acetyltransferase 2A): located in, IDA PMID:20130956
- Chd5 (chromodomain helicase DNA binding protein 5): is active in, IBA | located in, IDA PMID:21931736; IEA
- Pgr (progesterone receptor): is active in, IBA; ISO
- Stat3 (signal transducer and activator of transcription 3): is active in, ISO | located in, IEA; ISO
- Anp32a (acidic nuclear phosphoprotein 32 family member A): located in, IDA PMID:19136565
- Creb1 (cAMP responsive element binding protein 1): is active in, ISO | located in, IDA PMID:15632413; IDA PMID:16427017; IDA PMID:27279449; IEA; 1 more
- Kdm1a (lysine demethylase 1A): is active in, ISO | located in, IDA PMID:23221071; IEA; ISO
- Rela (RELA proto-oncogene, NF-kB subunit): is active in, ISO | located in, IDA (coincident with SO:0000167; part of cardiac muscle cell) PMID:26908121; ISO
- Hdac1 (histone deacetylase 1): located in, IDA PMID:18271930; IEA; ISO
- Runx1 (RUNX family transcription factor 1): located in, IDA PMID:21678417
- Med1 (mediator complex subunit 1): located in, IDA PMID:20702579
- Rbl2 (RB transcriptional corepressor like 2): is active in, IBA | located in, IDA PMID:16776654
- Fancc (FA complementation group C): located in, IDA PMID:15256425; ISO
- Hnf1a (HNF1 homeobox A): located in, IDA PMID:15598887
- Creb3l2 (cAMP responsive element binding protein 3-like 2): located in, IDA PMID:23842743
- Hdac2 (histone deacetylase 2): located in, IDA PMID:11516394; IEA; ISO
- Kat2b (lysine acetyltransferase 2B): located in, IDA PMID:20870727

Genes annotated directly: is active in, ISO | located in, ISO (10):
Ehmt2, H1f1, Myc, Ncoa3, Pou5f1, Prdm10, Rxra, Tbp, Tox4, Yy1

Genes annotated directly: located in, IEA; ISO (101):
- Aff1 (ALF transcription elongation factor 1)
- Akap8l (A-kinase anchoring protein 8 like)
- Ankrd17 (ankyrin repeat domain 17)
- Arid1a (AT-rich interaction domain 1A)
- Ascl5 (achaete-scute family bHLH transcription factor 5)
- Bptf (bromodomain PHD finger transcription factor)
- Capn2 (calpain 2)
- Casz1 (castor zinc finger 1)
- Ccar2 (cell cycle and apoptosis regulator 2)
- Cebpb (CCAAT/enhancer binding protein beta)
- Chaf1b
- Chmp7 (charged multivesicular body protein 7)
- Cops5 (COP9 signalosome subunit 5)
- Ddx23 (DEAD-box helicase 23)
- E2f1 (E2F transcription factor 1)
- E2f4 (E2F transcription factor 4)
- Ebf4 (EBF transcription factor 4)
- Eme1 (essential meiotic structure-specific endonuclease 1)
- Etv3 (ETS variant transcription factor 3)
- Ezh2 (enhancer of zeste 2 polycomb repressive complex 2 subunit)
- Faap100 (FA core complex associated protein 100)
- Faap24 (FA core complex associated protein 24)
- Fam120a (family with sequence similarity 120 member A)
- Fam47e (family with sequence similarity 47, member E)
- Fanca (FA complementation group A)
- Fance (FA complementation group E)
- Fancg (FA complementation group G)
- Fancl (FA complementation group L)
- Fancm (FA complementation group M)
- Foxh1 (forkhead box H1)
- Gata4 (GATA binding protein 4)
- Hand2 (heart and neural crest derivatives expressed 2)
- Hlcs (holocarboxylase synthetase)
- Hsf4 (heat shock transcription factor 4)
- Htra2 (HtrA serine peptidase 2)
- Ipo4 (importin 4)
- Isl1 (ISL LIM homeobox 1)
- Ist1 (IST1 factor associated with ESCRT-III)
- Kif22 (kinesin family member 22)
- Klf1 (KLF transcription factor 1)
- Klf2 (KLF transcription factor 2)
- Klhdc3 (kelch domain containing 3)
- Kmt2e (lysine methyltransferase 2E)
- Ldb1 (LIM domain binding 1)
- Mbd3 (methyl-CpG binding domain protein 3)
- Mcm2 (minichromosome maintenance complex component 2)
- Mixl1 (Mix paired-like homeobox 1)
- Msh6 (mutS homolog 6)
- Mtbp (MDM2 binding protein)
- Mxd1 (max dimerization protein 1)
- Nasp (nuclear autoantigenic sperm protein)
- Ncoa1 (nuclear receptor coactivator 1)
- Nfatc2 (nuclear factor of activated T-cells 2)
- Nfe2l2 (NFE2 like bZIP transcription factor 2)
- Nhlh2 (nescient helix loop helix 2)
- Nipbl (NIPBL, cohesin loading factor)
- Nr0b2 (nuclear receptor subfamily 0, group B, member 2)
- Orc2 (origin recognition complex, subunit 2)
- Orc5 (origin recognition complex, subunit 5)
- Pcgf2 (polycomb group ring finger 2)
- Pink1 (PTEN induced kinase 1)
- Plcb1 (phospholipase C beta 1)
- Ppp4r3b (protein phosphatase 4, regulatory subunit 3B)
- Prmt5 (protein arginine methyltransferase 5)
- Rad21 (RAD21 cohesin complex component)
- Rad54l2 (RAD54 like 2)
- Rcc1 (regulator of chromosome condensation 1)
- Relb (RELB proto-oncogene, NF-kB subunit)
- Rfx3 (regulatory factor X3)
- Rif1 (replication timing regulatory factor 1)
- Runx3 (RUNX family transcription factor 3)
- Satb1 (SATB homeobox 1)
- Sdr16c5 (short chain dehydrogenase/reductase family 16C, member 5)
- Setd1a (SET domain containing 1A, histone lysine methyltransferase)
- Setd3 (SET domain containing 3, actin N3(tau)-histidine methyltransferase)
- Setd5 (SET domain containing 5)
- Sf3b1 (splicing factor 3b, subunit 1)
- Slf2 (SMC5/6 complex localization factor 2)
- Slx4 (SLX4 structure-specific endonuclease subunit)
- Smad3 (SMAD family member 3)
- Smad4 (SMAD family member 4)
- Smarca1
- Smarca2
- Smarcd3
- Smcr8 (SMCR8-C9orf72 complex subunit)
- Sox18 (SRY-box transcription factor 18)
- Spi1 (Spi-1 proto-oncogene)
- Srf (serum response factor)
- Srpk1 (SRSF protein kinase 1)
- Srpk2 (SRSF protein kinase 2)
- Taf4 (TATA-box binding protein associated factor 4)
- Taf5 (TATA-box binding protein associated factor 5)
- Ubr2 (ubiquitin protein ligase E3 component n-recognin 2)
- Upf1 (UPF1, RNA helicase and ATPase)
- Vrk1 (VRK serine/threonine kinase 1)
- Wapl (WAPL cohesin release factor)
- Wdr43 (WD repeat domain 43)
- Wdr82 (WD repeat domain 82)
- Zbtb46 (zinc finger and BTB domain containing 46)
- Zfp827 (zinc finger protein 827)
- Zmynd8 (zinc finger, MYND-type containing 8)

Genes annotated directly: is active in, ISO (32):
- Nanog (Nanog homeobox)
- Zfp523 (zinc finger protein 523)
- Setdb1 (SET domain bifurcated histone lysine methyltransferase 1)
- Nfkb1 (nuclear factor kappa B subunit 1)
- Hdac4 (histone deacetylase 4)
- Ctps1 (CTP synthase 1)
- Ppp2r1a (protein phosphatase 2 scaffold subunit A alpha)
- Vdr (vitamin D receptor)
- Hltf (helicase-like transcription factor)
- H3c10 (H3 clustered histone 10)
- Suv39h1 (SUV39H1 histone lysine methyltransferase)
- Srsf1 (serine and arginine rich splicing factor 1)
- Prkdc (protein kinase, DNA-activated, catalytic subunit)
- Irf7 (interferon regulatory factor 7)
- Ints8 (integrator complex subunit 8)
- Prdm16 (PR/SET domain 16)
- Bend2 (BEN domain containing 2)
- Hist1h3b (histone cluster 1, H3b)
- Msl2 (MSL complex subunit 2)
- Pphln1 (periphilin 1)
- Ankrd11 (ankyrin repeat domain 11)
- Irf2 (interferon regulatory factor 2)
- Tasor2 (transcription activation suppressor family member 2)
- Ehmt1 (euchromatic histone lysine methyltransferase 1)
- Nmnat1 (nicotinamide nucleotide adenylyltransferase 1)
- Smad1 (SMAD family member 1)
- H3c1 (H3 clustered histone 1)
- Kmt5a (lysine methyltransferase 5A)
- Kdm1b (lysine demethylase 1B)
- Mlxipl (MLX interacting protein-like)
- Zfp143 (zinc finger protein 143)
- Sox2 (SRY-box transcription factor 2)

Genes annotated directly: is active in, IBA (84):
Smarcad1, LOC134479967, Tspyl2, Kdm4d, Setl2, Tbr1, Zfp42, Nr6a1, Rbl1, Esr2, Tspy1, Akirin2, Tbx18, Zmiz1, Tbx20, Set, Trim66, Setsip, Kat7, Chd6, Rb1, Lef1, Alkbh7, Phf10, Smarca5,
Prr3, Vrtn, Mga, Tbx21, Kdm5b, Smc2, Nap1l3, Nsd1, Kat6b, Tardbp, Pias1, Kdm3b, Fam47a, Esrra, Tspyl5, Esrrg, Tbx15, Tbx2, Chd8, Fam111al1, Tbx5, Yy2, Mis18a, Brdt, Nr3c2,
Rad17, Hnrnpdl, Kdm4a, Nap1l4, LOC102552474, Tbx3, Trim24, Kdm4b, Nap1l1, Tbx22, Sin3b, Rbm31y, Jmjd1c, Chd7, Pias3, Pias2, Stag3, Hr, Hnrnpd, Uxt, Kdm3a, LOC317165, Kat6a, Kdm5d, Cbx6,
Baz2b, Esrrb, Chd4, Zmiz2, Nsd2, Pias4, Nsd3, Tbx10, Nap1l6

Genes annotated directly: is active in, IEA; ISO (13):
- Ark2n (arkadia (RNF111) N-terminal like PKA signaling regulator 2N)
- Arx (aristaless related homeobox)
- Aurkb (aurora kinase B)
- Foxo1 (forkhead box O1)
- Ints6 (integrator complex subunit 6)
- Irf3 (interferon regulatory factor 3)
- Jak2 (Janus kinase 2)
- Morc3 (MORC family CW-type zinc finger 3)
- Nelfe (negative elongation factor complex member E)
- Pdx1 (pancreatic and duodenal homeobox 1)
- Prkaa1 (protein kinase AMP-activated catalytic subunit alpha 1)
- Tnrc18 (trinucleotide repeat containing 18)
- Zfp800 (zinc finger protein 800)

Genes annotated directly: located in, ISO (155):
Ahctf1, Ankrd31, Aptx, Arrb1, Asf1b, Atf2, Basp1, Bnc2, Brd4, Calcoco1, Camta2, Cbx1, Cbx3, Cbx7, Cbx8, Ccnd2, Cdca5, Cdk2ap1, Cdk4, Cenpx, Chaf1a, Chmp2a, Cited2, Cops9, Creb3l1,
Crebbp, Ddx11, Dffa, Dffb, Dlx5, Dpf2, Dppa3l2, Dppa3l4, Dscc1, Dvl3, Egr1, Esco1, Esco2, Faap20, Fancb, Fancf, Fank1, Fbh1, Fiz1, Foxd3, Gabpa, Gata3, Gata5, H1f0, H1f5,
H2ac1, H2ac10, H2ac12, H2ac18, H2ac20, H2ac21, H2ac23, H2ac25, H2ac4, H2aj, H2ax, H4f3, Hat1, Hdac5, Hic1, Hif1a, Hif3a, Hira, Hist1h2ac, Hist1h2af, Hist1h2ah, Hist1h2ai, hist1h2ail2, Hist1h2al1, Hist1h2an,
Hist2h2aa2, Hmgb1, Hpf1, Irf1, Kdm2a, L3mbtl1, Lhx3, LOC100910554, Mael, Max, Mbd4, Mef2a, Mnx1, Muc1, Myocd, Myod1, Nacc2, Ncor1, Nedd4, Nfatc1, Npm2, Nr1d1, Nr1h3, Nrip1, Nucks1,
Pam, Park7, Pawr, Pbxip1, Phf14, Phox2a, Phox2b, Plk1, Plk2, Plk3, Pogz, Polr1a, Pou4f1, Ppard, Ppp4c, Ppp4r2, Pramex1, Prdm9, Rad18, Rad51, Rad51ap1, Ran, Rarg, Rbbp4, Rbbp4l1,
Rpa2, Runx2, Scml2, Sfpq, Sirt1, Smad2, Snai2, Spin4, Stat1, Stat4, Stat6, Suv39h2, Taf1, Tal1, Thap7, Timeless, Tmpo, Trps1, Ube2a, Ube2b, Ube2m, Ubr5, Usf1, Usp3, Wbp2,
Xrcc1, Zeb2, Zfp385a, Zfp618, Zfx

Genes annotated directly: located in, IEA (25):
- AABR07013776.1
- AABR07053402.1
- Baz1b (bromodomain adjacent to zinc finger domain, 1B)
- Hdac1l (histone deacetylase 1-like)
- Hmga1 (high mobility group AT-hook 1)
- Hmga2 (high mobility group AT-hook 2)
- Hmgn1 (high mobility group nucleosome binding domain 1)
- Hmgn1l1 (high mobility group nucleosomal binding domain 1 like 1)
- Hmgn2 (high mobility group nucleosomal binding domain 2)
- Hmgn2l2 (high mobility group nucleosomal binding domain 2 like 2)
- Hmgn2l3 (high mobility group nucleosomal binding domain 2 like 3)
- Hmgn3 (high mobility group nucleosomal binding domain 3)
- Hmgn5 (high mobility group nucleosome binding domain 5)
- Hmgn5b (high mobility group nucleosome binding domain 5B)
- LOC102549131 (non-histone chromosomal protein HMG-17-like)
- LOC103692755 (polycomb group RING finger protein 2-like)
- LOC120093100 (non-histone chromosomal protein HMG-14-like)
- LOC120093784 (non-histone chromosomal protein HMG-14-like)
- LOC134479587 (polycomb group RING finger protein 2-like)
- LOC134482080 (uncharacterized protein DDB_G0290685-like)
- Pole3 (DNA polymerase epsilon 3, accessory subunit)
- Rsf1 (remodeling and spacing factor 1)
- Satb2 (SATB homeobox 2)
- Smarcc1
- Smarcc2

Genes annotated directly: is active in, ISS; ISO (5):
Tle3 Ppp2ca Spin1 Fignl1 Mphosph8

Genes annotated directly: located in, ISS; IEA; ISO (7):
- Banf1 (barrier to autointegration nuclear assembly factor 1)
- Bud31 (BUD31 spliceosome associated protein)
- Fer (FER tyrosine kinase)
- Maged1 (MAGE family member D1)
- Pcna (proliferating cell nuclear antigen)
- Sprtn (SprT-like N-terminal domain)
- Trim28 (tripartite motif-containing 28)

Genes annotated directly: is active in, IBA | located in, ISO (13):
Asf1a, Dppa3, Esr1, Fam111a, LOC120096627, LOC120096971, LOC134486429, Men1, Pds5a, Pds5b, Smarca4, Tcf3, Tcf4

Genes annotated directly: is active in, IBA | located in, IEA; ISO (11):
- Eomes (eomesodermin)
- Mau2 (MAU2 sister chromatid cohesion factor)
- Obi1 (ORC ubiquitin ligase 1)
- Oip5 (Opa interacting protein 5)
- Stag1 (STAG1 cohesin complex component)
- Stag2 (STAG2 cohesin complex component)
- Tbx6 (T-box transcription factor 6)
- Tbxt (T-box transcription factor T)
- Tcf12 (transcription factor 12)
- Tcf7l2 (transcription factor 7 like 2)
- Tp63 (tumor protein p63)

Genes annotated directly: located in, ISS; ISO (16):
- Chek1 (checkpoint kinase 1)
- Fblim1 (filamin binding LIM protein 1)
- H1f7 (H1.7 linker histone)
- Hmgb2 (high mobility group box 2)
- Hmgb2l1 (high mobility group box 2-like 1)
- Hmgb2l2 (high mobility group box 2 like 2)
- Hnrnpk (heterogeneous nuclear ribonucleoprotein K)
- Hnrnpl (heterogeneous nuclear ribonucleoprotein L)
- Ilk (integrin-linked kinase)
- Loxl2 (lysyl oxidase-like 2)
- Nr4a1 (nuclear receptor subfamily 4, group A, member 1)
- Orc3 (origin recognition complex, subunit 3)
- Pola1 (DNA polymerase alpha 1, catalytic subunit)
- Smc3 (structural maintenance of chromosomes 3)
- Tgm2 (transglutaminase 2)
- Tipin (timeless interacting protein)

Further genes annotated to more specific terms (292):
Gatad2b Swi5 Supt20hl2 Foxc1 Morf4l2 Wdr5 Ell Slf1 Jade2 H2al3 Uba1 Exosc10 Bmi1 Msl1 Srcap H4c14 Hells H2bc27 Taf9 Epc2l1 Rbmxl1 Polr2a Ankrd2 Bcl7c ENSRNOG00000063631
Taf12 Tcf23 Ctnnb1 Msl3 Brms1 Ppargc1a Aldoa Zfp512 Brpf3 Dnmt3a Rnf20 H3c13 Meaf6 Trnp1 Ss18 Supt20h Kansl3 Rbbp7 G2e3 Hist1h2bg Mms22l Chrac1 Trrap H3c15 Ino80b
Pelp1 Ing2 Cbx2 Tada3 Ruvbl1 H4c1 Hsf1 Dnmt3b Dnmt3l Dr1 Sphk2 Sall1 Atxn7l3 Mybbp1a Bicral Phf12 Eed Brd1 Ice1 Nop53 H2bc12l1 Bcl11a Hmgxb4 Sirt2 Ssrp1
Gatad2a Bend3 A1cf Hist1h2bq Brpf1 Prdx1 Cdk2ap2 Rnasek Kansl2 Exosc4 Cenpa Baz1a Suz12 Pole4 Zc3h8 Alkbh1 Cnot12 Cdkn2a Tada2a Sgf29 H2bcl1 Mcrs1 Snai1 Phc1 Dhx9
Exosc3 H2bc21 Irf4 Hils1 Mta3 Tnp1 H1f2 Ino80c Mbtd1 H2bc12 Nsmf ENSRNOG00000068380 Actr6 Ep400 H3f3bl2 Ring1 Yeats4 H2az1 Dek Kat14 Phf20l1 LOC120097727 H2bl1 Mta2 Brd9
H3f3a Bicra Rnf2 LOC134478973 Wdr76 Ogt Znhit1 Tasor Map3k7 Nr1h4 Zfp57 Smarcd1 Ruvbl2 Bcl7a H4c8 Igfbp3 Uhrf2 Supt3h ENSRNOG00000062927 H2bc6 H3f3b Jade1 Anp32e Tnp2 Smarcd2
Ino80d Cbx5 Skic3 H2az2l2 Ss18l1 Ing5 Yeats2 Tfpt Tonsl Actr5 Actb Ing3 Ddx21 Nufip1 Ube2u Baz2a Lrwd1 Zzz3 Ercc6 Clock Nfrkb Jade3 Cfdp1 Daxx Msl3l2
Actg1l1 H2bc14 Pbrm1 H1f10 Myo1c H1f8 Sinhcaf Dnmt1 Kansl1 Actbl2 Taf2 Cecr2 Supt7l Mta1 Zbtb18 Mrgbp Luzp1 Hcfc1 H2bc8 Bcl7b Psip1 Kansl1l Sall4 Ing4 H2ap
H2az2 H1f6 Skic8 Cenpc Brd8 Prm1 H2bc1 Eny2 LOC102552318 Kmt5c Sumo1 H2bc4 H3f3al3 Sfr1 Ino80e Taf5l1 Usp22 H4cl1 Taf10 Bcas3 Uchl5 Srsf2 Ddx6 Hist1h2ao Pou4f2
Phf20 Top2b Kat8 Arid2 Padi2 Dmap1 Ash2l Ice2 Epc1 Actr8 H2bc9 Asb7 Hp1bp3 Taf6l Morf4l1 Tcp1 H3f3l1 Morc2 H2ab2 Phc2 Actg1 Zfp512b Taf7 Ino80 Bacc1
Vps72 Mbip Tcf7 Tada2b Atrx Exosc5 Dpf1 Ctr9 Hist3h2ba Cenpb Supt16h Dpf3 Shprh Epc2 Arid1b Taf6 Bcl11b Incenp Taf9b Ikzf1 Suds3 Anapc7 H2az2l1 H2bc18 Rrp8
Rrp1b Flywch1 Smarce1 Ezh1 Actl6b Ncapd3 Rnf40 Actl6a Tada1 Hist1h2bo Cpsf6 Rbmx Supt20hl1 H2bcl2 H2az2l3 H2bc3 Aff4

GO term: chromatin
The ordered and organized complex of DNA, protein, and sometimes RNA, that forms the chromosome.
Identifier: GO:0000785
Parent terms: is a cellular anatomical structure; part of chromosome
Child terms with annotated genes: histone acetyltransferase complex (89); nucleosome (110); euchromatin (70); heterochromatin (108); perichromatin fibrils (8); nucleolar chromatin (1); Swi5-Sfr1 complex (2); HULC complex (5); Set3 complex (2); FACT complex (4); CENP-A containing chromatin (40); Rpd3L-Expanded complex (2); SWI/SNF superfamily-type complex (92); Sin3-type complex (11)
